Organism: Rattus norvegicus
Source: Gene Ontology annotations
Aspect: molecular function
Evidence codes: IDA direct assay; ISO sequence orthology; ISS sequence or structural similarity

Genes annotated directly (5):
- Chst15 (carbohydrate sulfotransferase 15): enables, ISS; ISO
- Sult1a1 (sulfotransferase family 1A member 1): enables, IDA PMID:16822482; ISO
- Sult1c3 (sulfotransferase family 1C member 3): enables, ISO
- Sult2a1 (sulfotransferase family 2A member 1): enables, IDA PMID:16099924; ISS; ISO
- Ust (uronyl-2-sulfotransferase): enables, ISO

GO term: 3'-phosphoadenosine 5'-phosphosulfate binding
Binding to 3'-phosphoadenosine 5'-phosphosulfate (PAPS), a naturally occurring mixed anhydride. It is an intermediate in the formation of a variety of sulfo compounds in biological systems.
Identifier: GO:0050656
Synonyms: 3'-phosphoadenosine 5'-phosphosulphate binding; 3'-phosphoadenylyl-sulfate binding; adenosine 3'-phosphate 5'-phosphosulfate binding; PAPS binding; phosphoadenosine phosphosulfate binding
Parent terms: is a adenyl ribonucleotide binding; is a anion binding; is a sulfur compound binding
